Organism: Homo sapiens
Source: DSigDB
Evidence: ChEMBL activity

Targets (6):
- CYP2C9 (cytochrome P450 family 2 subfamily C member 9): AC50 158.49 nM; Potency 501.2 nM; Potency 158.5 nM; AC50 501.19 nM
- HRH4 (histamine receptor H4)
- CYP2D6 (cytochrome P450 family 2 subfamily D member 6 (gene/pseudogene)): Potency 15848.9 nM; AC50 12589.2 nM; AC50 15848.9 nM; Potency 12589.3 nM
- CYP1A2 (cytochrome P450 family 1 subfamily A member 2): AC50 12589.2 nM
- CYP2C19 (cytochrome P450 family 2 subfamily C member 19): AC50 125.89 nM; Potency 125.9 nM; AC50 31.62 nM; Potency 31.6 nM
- CYP3A4 (cytochrome P450 family 3 subfamily A member 4): AC50 630.96 nM; AC50 79.43 nM; Potency 631.0 nM; Potency 79.4 nM

Compound: Thioperamide
